# mesenchymal cell apoptotic process

Organism: Sus scrofa
Source: Gene Ontology annotations
Aspect: biological process
Evidence codes: IEA electronic annotation

Any apoptotic process in a mesenchymal cell. A mesenchymal cell is a loosely associated cell that is part of the connective tissue in an organism. Mesenchymal cells give rise to more mature connective tissue cell types.

Genes annotated directly (1):
- EDNRA (endothelin receptor type A): involved in, IEA

Identifier: GO:0097152
Parent terms: is a apoptotic process
